GO term: protein-containing complex localization
Species: Bos taurus
Database: Gene Ontology annotations
Description: A localization process that acts on a protein complex; the complex is transported to, or maintained in, a specific location.
Identifier: GO:0031503
Synonyms: establishment and maintenance of protein complex localization; protein complex localisation
Parent terms: is a macromolecule localization
Child terms with annotated genes: proteasome localization (2); gamma-tubulin complex localization (2); chromosome passenger complex localization to spindle midzone (1); nuclear pore localization (4); neurotransmitter receptor transport (13); neurotransmitter receptor localization to postsynaptic specialization membrane (13); protein-containing complex localization to centriolar satellite (1); intramanchette transport (1)
Aspect: biological process
Evidence codes: IEA electronic annotation; ISS sequence or structural similarity

Genes annotated directly (1):
- BIRC5 (baculoviral IAP repeat containing 5): involved in, ISS

Genes annotated directly: involved in, IEA (4):
AKAP9, MIOS, NACC2, SMAD7

Further genes annotated to more specific terms (36):
- AKIRIN2 (akirin 2)
- AP3D1 (adaptor related protein complex 3 subunit delta 1)
- C1QL2 (complement C1q like 2)
- C1QL3 (complement C1q like 3)
- CACNG3 (calcium voltage-gated channel auxiliary subunit gamma 3)
- CACNG7 (calcium voltage-gated channel auxiliary subunit gamma 7)
- CEP72 (centrosomal protein 72)
- CNIH3 (cornichon family AMPA receptor auxiliary protein 3)
- DLG2 (discs large MAGUK scaffold protein 2)
- DLG4 (discs large MAGUK scaffold protein 4)
- ERBB2 (erb-b2 receptor tyrosine kinase 2)
- ERBIN (erbb2 interacting protein)
- FXR1 (FMR1 autosomal homolog 1)
- GRIP2 (glutamate receptor interacting protein 2)
- IPO9 (importin 9)
- KLHL21 (kelch like family member 21)
- LHFPL4 (LHFPL tetraspan subfamily member 4)
- LMNA (lamin A/C)
- LMNB2 (lamin B2)
- LRRC7 (leucine rich repeat containing 7)
- MZT1 (mitotic spindle organizing protein 1)
- NDC1 (NDC1 transmembrane nucleoporin)
- NETO1 (neuropilin and tolloid like 1)
- NETO2 (neuropilin and tolloid like 2)
- NSG1 (neuronal vesicle trafficking associated 1)
- NSG2 (neuronal vesicle trafficking associated 2)
- PCM1 (pericentriolar material 1)
- RAB11A (RAB11A, member RAS oncogene family)
- RAB8A (RAB8A, member RAS oncogene family)
- RAPSN (receptor associated protein of the synapse)
- SACM1L (SAC1 like phosphatidylinositide phosphatase)
- SCRIB (scribble planar cell polarity protein)
- SPAG17 (sperm associated antigen 17)
- STX3 (syntaxin 3)
- VPS35 (VPS35 retromer complex component)
- VWC2 (von Willebrand factor C domain containing 2)
